adenine salvage
Arabidopsis thaliana, Gene Ontology annotations

Any process that generates adenine, 6-aminopurine, from derivatives of it without de novo synthesis.

Identifier: GO:0006168
Synonyms: adenine salvage pathway
Parent terms: is a purine nucleobase salvage; is a adenine biosynthetic process
Aspect: biological process
Evidence codes: IEA electronic annotation; TAS traceable author statement

Genes annotated directly (5):
- APT1 (adenine phosphoribosyl transferase 1): acts upstream of or within, TAS PMID:12010467 | involved in, IEA
- APT2 (adenine phosphoribosyl transferase 2): acts upstream of or within, TAS PMID:12010467 | involved in, IEA
- APT3 (adenine phosphoribosyl transferase 3): acts upstream of or within, TAS PMID:12010467 | involved in, IEA
- APT4 (adenine phosphoribosyl transferase 4): involved in, IEA
- APT5 (adenine phosphoribosyltransferase 5): involved in, IEA
